# Retroviridae Infections

Organism: Homo sapiens
Source: DisGeNET, all sources
Class: Disease or Syndrome

Score 0.1 to 0.3 (1):
- TRIM5 (tripartite motif containing 5)

Score below 0.1, mostly text-mined (111):
SAMHD1, IFNA1, IFNA13, APOBEC3G, APOB, CDA, GJA1, IL10, MYC, PTEN, SOX2, TNF, TP53, UNG, APOBEC3B, ERVK-6, ACTB, PARP1, ADRB2, AHR, ALK, BCL2L1, BCL6, BDNF, BST2,
CALB1, CASP8, CD9, MS4A1, CDKN1A, CNR2, KLF6, CSF1R, CTNNB1, CYP2E1, DNM1, EGFR, EZH2, HBB, HIF1A, IFI16, IFN1@, IFNB1, IFNG, IGF1, IL1B, IL2RA, IL6, IL15, IL17A,
IL18, CXCL10, IRF4, ISG20, KIR3DS1, ABLIM1, LPL, LYL1, SMAD4, SMAD7, MDM4, CIITA, MMP11, MOV10, ABCC1, MSH3, MSN, PBX1, ABCB1, PML, RDX, SFRP2, AURKA, STK11, TGFB1,
TYRP1, VEGFA, EZR, XPO1, XRCC5, TRIM25, ZNF217, ANP32A, BCL10, TNFSF18, NUP153, PQBP1, ANP32B, HPSE, TREX1, TBC1D9, TNPO3, SMUG1, FBXO5, CD274, ERVW-1, TRAT1, DBR1, CHMP5, KRT20,
CYREN, NHEJ1, CGAS, PDZD8, SLCO6A1, APLF, SERINC5, GSTK1, TRIM72, ERVK-20, ERVK-32

UMLS: C0035369
